regulation of astrocyte chemotaxis
Danio rerio, Gene Ontology annotations

Any process that modulates the frequency, rate or extent of astrocyte chemotaxis.

Identifier: GO:2000458
Parent terms: is a regulation of chemotaxis; is a regulation of glial cell migration
Regulates: regulates astrocyte chemotaxis
Aspect: biological process
Evidence codes: ISS sequence or structural similarity

Genes annotated directly (1):
- gpr183a (G protein-coupled receptor 183a): involved in, ISS
